GO term: embryonic placenta development
Species: Rattus norvegicus
Database: Gene Ontology annotations
Description: The embryonically driven process whose specific outcome is the progression of the placenta over time, from its formation to the mature structure. The placenta is an organ of metabolic interchange between fetus and mother, partly of embryonic origin and partly of maternal origin.
Identifier: GO:0001892
Synonyms: fetal placenta development
Parent terms: is a embryonic organ development; part of in utero embryonic development; part of placenta development
Child terms with annotated genes: embryonic placenta morphogenesis (33); cell differentiation involved in embryonic placenta development (31); labyrinthine layer development (61); spongiotrophoblast layer development (14); cell proliferation involved in embryonic placenta development (1)
Aspect: biological process
Evidence codes: IEA electronic annotation; ISO sequence orthology; ISS sequence or structural similarity

Genes annotated directly (5):
- Igf2 (insulin-like growth factor 2): involved in, ISS; ISO
- Pdgfb (platelet derived growth factor subunit B): involved in, ISS; ISO
- Pkd1 (polycystin 1, transient receptor potential channel interacting): involved in, IEA; ISO
- Taf10 (TATA-box binding protein associated factor 10): involved in, ISO
- Tfeb (transcription factor EB): involved in, ISO

Genes annotated directly: acts upstream of or within, ISO (40):
Slc8a1, Foxd3, Hectd1, Pcdha4, Epas1, Ttpa, Spint1, Pcdha8, Pcdha3, Pcdha1, Hif1a, Pcdha12, Egfr, Arnt, Rtl1, Nodal, Gata2, Pcdha2, Pcdha13, Sp1, Pcdhac2, Tmed2, Prdm1, Med1, Pcdha11,
Bptf, Sap130, Cebpb, Cited2, Pcdha10, Pcdha6, Mir127, Pcdha9, Esrrb, Pcdha7, Pcdhac1, Hsf1, Sp3, Pcdha5, Csf2

Further genes annotated to more specific terms (82):
Rbpj, Wnt2, Itga4, St14, Gcm1, Bmp5, Palld, Birc6, Akt1, Map2k1, Ccn1, Plg, Vash2, Spint2, Il10, Plac1, E2f7, Eomes, Gjb5, Zfp568, Bmp7, Stk4, Grhl2, Fzd5, Plcd3,
Cts8, Cdx4, Mdfi, Egln1, Stk3, Syde1, Hes1, Gab1, Nr2f2, E2f8, Trim28, Hs6st1, Hey1, Adm, Wnt7b, Fbxw8, Nsdhl, Llgl2, Plk4, Dnajb6, Plcd1, Vash1, Cdx2, Zfat, Ncoa3,
Setd2, Rspo3, Lif, Zfp36l1, Mapk1, Ncoa6, Lef1, Grb2, Pcdh12, Krt8, Ovol2, Fgfr2, Asz1, Ascl2, Vcam1, Ncoa1, Ggnbp2, Nfe2, Erf, Junb, Cdkn1c, Zfp84, Krt19, Hand1, Snai1,
Socs3, Cited1, Sox15, Senp2, Hey2, Ervfrd-1, Cts7
